BL6413 (BCOR)
Homo sapiens, Harmonizome dataset NURSA Protein Complexes

Set type: protein complex
Association: protein-protein complex associations by identification of protein in complex recovered using IP-MS
Measurement: protein complex by immuno-precipitation followed by mass spectrometry

Genes (224):
ACTB, ACTG1, ACTG2, AHSA1, ALYREF, ANKZF1, API5, ARHGAP1, ARHGEF1, ARHGEF2, BAIAP2L1, BCOR, C4B, CAPG, CCAR1, CCAR2, CCT2, CCT3, CCT4, CCT8, CHD5, CHD8, CHTF18, CKAP5, CLASP2,
CNNM3, COPB1, CSE1L, CTNND1, DBT, DCD, DDX17, DDX19A, DDX21, DDX39A, DDX3X, DDX3Y, DDX47, DDX5, DDX6, DIAPH1, DLAT, DLST, DNM1L, DNM2, DNM3, DSP, ECPAS, EEF1A1, EEF1A2,
EIF4A1, EIF4A2, EIF4A3, ELAVL1, EXOC4, EXOSC10, EXOSC6, FAM50B, FASN, FEN1, FHL3, FUBP1, GAPDH, GATAD2A, GATAD2B, GCN1, GGCX, GMEB1, GPN1, GPN3, GTF2I, HAT1, HCFC1, HCFC2, HDAC1,
HLTF, HNRNPK, HNRNPM, HNRNPU, HSP90AA1, HSP90AB1, HSPA1A, HSPA1B, HSPA1L, HSPA2, HSPA5, HSPA6, HSPA8, HSPB1, HSPD1, HUWE1, ILF2, IPO9, IQGAP1, ITCH, KHDRBS1, KIF23, KIF2C, LILRB2, LMNA,
LONP1, LRRC40, MAD1L1, MAP2K1, MATR3, MSH2, MSH6, MTA2, MTA3, MTREX, MYH9, NDRG1, NELFB, NELFCD, NFKB2, NIBAN2, NONO, NR2C2, NSUN5P2, NUCLEOLIN, NUMA1, NUP153, NUP155, OSBPL3, PABPC4,
PARP1, PATL1, PCBP1, PCBP2, PCBP3, PDCD6IP, PDHX, PDS5A, PDXDC1, PFKP, PHGDH, PIH1D1, PKM, POLD1, POLDIP3, POLR2A, POLR2B, POLR2C, POLR3B, POLR3E, PRDX1, PTBP1, PTBP2, PUF60, RAB3GAP2,
RABGAP1, RACGAP1, RANGAP1, RBBP7, RBM14, RBM39, RFC2, RFC3, RFC4, RFC5, RIC8B, RIF1, RPA1, RPAP1, RPAP2, RPL10A, RPL7, RPL8, RPLP0, RPS3, RUVBL1, RUVBL2, SERPINA12, SH3GL1, SHOC2,
SMARCA4, SMARCA5, SMARCAD1, SMARCC2, SMARCE1, SMC1A, SMC2, SMCHD1, SPAG5, SRP68, SRRM2, STAT3, STAT5B, TACC2, TARDBP, TBC1D23, TFIP11, TLNRD1, TMPO, TOP2A, TOP2B, TPR, TRIM28, TRIM33, TRIP13,
TRMT1L, TRUB1, TTC4, TTN, TUBA1C, TUBA3E, TUBA4A, TUBB, TUBB2A, TUBB4B, TUBB6, UBA52, UBE2K, UBE2S, UBR5, URGCP, URI1, USO1, VIM, WRNIP1, XPO1, XRCC6, ZBTB21, ZNF787
